# negative regulation of meiotic cell cycle

Organism: Xenopus laevis
Source: Gene Ontology annotations
Aspect: biological process
Evidence codes: IMP mutant phenotype; ISS sequence or structural similarity

Any process that stops, prevents or reduces the rate or extent of progression through the meiotic cell cycle.

Genes annotated directly (2):
- dusp1.L (dual specificity phosphatase 1 L homeolog): acts upstream of or within, IMP PMID:11854404
- dusp1.S (dual specificity phosphatase 1 S homeolog): acts upstream of or within, ISS

Further genes annotated to more specific terms (5):
fbxo43.L, fbxo43.S, fbxo5.L, fbxo5.S, hormad1.S

Identifier: GO:0051447
Synonyms: down regulation of progression through meiotic cell cycle; down-regulation of progression through meiotic cell cycle; downregulation of progression through meiotic cell cycle; negative regulation of meiotic cell cycle progression; negative regulation of progression through meiotic cell cycle
Parent terms: is a negative regulation of cell cycle; is a regulation of meiotic cell cycle; is a negative regulation of reproductive process
Regulates: negatively regulates meiotic cell cycle
Child terms with annotated genes: negative regulation of meiotic nuclear division (5); negative regulation of meiotic cell cycle phase transition (2)
